Organism: Homo sapiens
Source: Human Protein Atlas

Genes (400):
ABCA7, AC233755.2, ADPRH, AEN, AFM, AFTPH, AICDA, ANKRD33B, ANXA6, APOBEC3F, APOBEC3G, APOBEC3H, ARHGAP17, ARHGAP24, ARHGAP25, ARHGAP31, ARPC2, ARPC5, ASMTL, ASTL, ATF5, ATP12A, ATP8A1, B3GNT2, BATF,
BCL2A1, BCL2L10, BCL2L11, BID, BIRC3, BLNK, BMF, BTLA, C17orf113, C6orf58, CAMK4, CARD11, CBLN3, CCDC106, CCDC182, CCDC191, CCDC28B, CCDC50, CCL22, CCL4, CCL4L2, CCNI2, CD37, CD40, CD48,
CD53, CD58, CD80, CD82, CD83, CDC42SE2, CDK5R1, CFLAR, CGAS, CIMAP1B, CLDN23, CLDN34, CLEC17A, CLEC4C, CLIP2, CNN2, CNR2, CNTN6, COX4I2, CR1, CR2, CSK, CT45A1, CT45A10, CT45A2,
CT45A3, CT45A5, CT45A6, CT45A8, CXCL10, CXCL13, CXCR3, CXCR5, CYB561A3, CYB5R2, CYTH1, DENND4A, DNAJC5B, DNASE1L3, DOCK10, DUSP2, EBI3, EFCAB9, EHD1, EMID1, EMX1, ENSG00000286015, ENSG00000286221, ENSG00000288593, ENTPD1,
ERICH6, FAM170B, FBP2, FBXW12, FCER2, FCGR2C, FCHSD2, FCRL2, FCRL3, FCRL5, FGD2, FGR, FMNL3, FNBP1, FOXP1, FRMPD2, FSD1L, GDF7, GPCPD1, GPR132, GPR15, GPR183, GPR33, GPR55, GPX7,
GRB2, GRHPR, GTSF1, GTSF1L, GUCY1B1, H2AC18, H2BC12L, HCK, HCLS1, HDGFL1, HEATR5B, HELB, HIVEP1, HIVEP3, HLA-B, HLA-DPB1, HVCN1, IFI30, IFNA13, IFNA2, IFNA6, IFNW1, IGFLR1, IGHG3, IGHV1-18,
IGHV1-46, IGHV1-69, IGHV3-43, IGHV3-48, IGHV3-64D, IGHV3-66, IGHV3-7, IGHV3-73, IGHV3OR16-9, IGHV4-28, IGHV4-4, IGKV1-33, IGKV1D-12, IGKV1D-16, IGKV1D-33, IGKV1D-42, IGKV2-24, IGKV2-30, IGKV2D-24, IGKV2D-30, IGKV3D-7, IGLV1-36, IGLV1-51, IGLV4-60, IGLV5-37,
IKZF1, IKZF3, IL10RA, IL12B, IL16, IL18BP, IL18R1, IL21R, IL7, ILDR1, IQSEC1, IRF2, IRF7, ISCU, ISG20, KCNC3, KCNIP2, KDM2B, KLHL14, KRTAP16-1, KRTAP17-1, KRTAP20-1, KRTAP29-1, KRTAP7-1, LAMP3,
LCP1, LILRA4, LILRA6, LILRB1, LILRB3, LIPE, LIPN, LNX1, LRP2BP, LRRK1, LRRK2, LY75, LYN, LYSMD2, MAGEA9B, MAGEB1, MALT1, MAP3K5, MAP3K8, MARCHF1, MCOLN2, MDFIC, MKNK2, MMAA, MOB1A,
MPEG1, MS4A1, MS4A12, MSL3, MTMR14, MYH11, MYOCD, MYOM1, NCF1, NCF2, NDE1, NEK6, NFKB2, NFKBIA, NFKBID, NFKBIE, NFKBIZ, NIN, NLRP13, NLRP7, NT5DC1, OR14I1, OR2G6, OR2T10, OR2T2,
OR2T29, OR2V1, OR52N4, OR5H1, OR5H2, OR5H6, OR5H8, OR5K3, OR5K4, OR6S1, P2RX5, P2RY10, PAK1, PAOX, PARM1, PARP11, PARP15, PASK, PBX4, PKIG, PLD4, PLEK, PLEKHG7, POU2F2, PPFIBP2,
PPM1A, PPM1K, PPP1R16B, PPP1R9B, PPP6R1, PPTC7, PRR18, PTK2B, PTPN1, PUS10, PXT1, PYGO1, RAB29, RAB30, RAB8B, RAB9A, RABEP2, RAPGEF1, RASSF2, REL, RELB, RFFL, RGS1, RUBCN, RUFY4,
RUNX3, SAMD7, SCIMP, SEC61B, SELL, SEMA7A, SGPP2, SH3BGRL, SH3BP5, SH3KBP1, SH3TC1, SIDT1, SLAMF1, SLC15A3, SLC25A19, SLC2A6, SLC41A1, SLC4A5, SLFN13, SMC6, SNX11, SNX29, SNX8, SP140, SPIB,
SPIC, SSX5, ST6GALNAC4, STARD4, STAT3, STK38L, STK4, STRA8, SYK, SYNGR2, TACC1, TAF12, TBC1D28, TBX21, TCAF2, TCAF2C, TCF4, TCL1B, TEKT3, TEKT4, TEX13D, TFEB, TFEC, THEMIS2, TIMD4,
TLR1, TLR10, TLR6, TLR7, TLR9, TMCC3, TMEM131, TMSB4X, TNF, TNFAIP3, TNFRSF13B, TNFRSF13C, TNFRSF1B, TNFSF11, TNFSF14, TNFSF9, TNIK, TNIP2, TRAF1, TRAF3, TRAF4, TRAJ10, TRAJ12, TRAJ46, TRAV36DV7,
TREX1, TRIM22, TRIM34, TRIM61, TRIM69, TSPAN33, TVP23A, UBALD2, UBD, UCMA, UGT2B17, UNC119, UNC13C, USP30, UVRAG, VRK3, VSX2, WDFY4, ZBED1, ZBTB32, ZC3H12D, ZNF267, ZNF296, ZNF385C, ZNF460

Gene class: Cell line expression cluster 55: Lymphoma - Immune response
